microRNA set: CUGUUGC
Species: Mus musculus
Database: miEAA, miRBase Seed family mature

microRNAs (1):
- mmu-miR-367-5p
